Set: hsa-miR-1234
Species: Homo sapiens
Database: Harmonizome dataset TargetScan Predicted Nonconserved microRNA Targets
Description: microRNA 1234. microRNAs (miRNAs) are short (20-24 nt) non-coding RNAs that are involved in post-transcriptional regulation of gene expression in multicellular organisms by affecting both the stability and translation of mRNAs. miRNAs are transcribed by RNA polymerase II as part of capped and polyadenylated primary transcripts (pri-miRNAs) that can be either protein-coding or non-coding. The primary transcript is cleaved by the Drosha ribonuclease III enzyme to produce an approximately 70-nt stem-loop precursor miRNA (pre-miRNA), which is further cleaved by the cytoplasmic Dicer ribonuclease to generate the mature miRNA and antisense miRNA star (miRNA*) products. The mature miRNA is incorporated into a RNA-induced silencing complex (RISC), which recognizes target mRNAs through imperfect base pairing with the miRNA and most commonly results in translational inhibition or destabilization of the target mRNA. The RefSeq represents the predicted microRNA stem-loop. [provided by RefSeq, Sep 2009] (NCBI Entrez Gene Database, 100302196)
Link: http://www.targetscan.org/cgi-bin/targetscan/vert_70/targetscan.cgi?mirg=hsa-miR-1234
Set type: microRNA
Association: target gene-microRNA associations predicted using nonconserved miRNA seed sequences
Measurement: association by computational motif search

Genes (209):
SLC45A1, PLA2G15, CHRAC1, ISX, MASP1, NR2E3, NOL4L, PTK2B, STX18, SLC38A3, KIF24, SHC2, SYDE1, PLAG1, MICAL3, ADRA2B, POMGNT1, SEPTIN8, KRTAP5-11, LOXL2, HCAR1, CRX, PAQR6, TREM1, CRMP1,
FLT1, ATP6V0B, TNFRSF19, UBE2O, GPR17, ENTPD4, NXPH3, PPP6R3, TULP1, NLE1, NCOR2, EDN3, ARHGAP39, SOWAHD, DFFA, TOLLIP, SLC30A3, KRTAP5-2, TMEM141, GRAPL, MRPL4, CSPG4, JMJD4, CELSR3, POLR2E,
SYNRG, CORO1B, RANBP10, NUP210, PODXL2, UTF1, PACS2, PPARD, TERT, MIOX, MEGF6, HPS4, CD59, KCNE5, CARNMT1, PTGDR2, VOPP1, HOXA3, MAPK11, TP53I11, H2AX, GPR137B, TAB1, MLC1, JRK,
TCF7, FNTB, ADAMTS14, POFUT1, ANGEL1, FCGR2A, PARK7, CACNG4, PDE6B, BTNL9, ZSCAN12, ARMH4, CHURC1-FNTB, SGPL1, ITGB3, MPPE1, CAMK2N1, NLN, UBXN10, MEAK7, BCL11A, TRIM62, CEP126, NCOA4, ENDOG,
PSMG4, STIM2, FBXO6, LRRC14, CHRNA2, SCN4B, KIF1A, FOXL1, SCARA5, NEO1, WDR35, GABBR2, CRYL1, ZKSCAN5, NUTM2G, DESI1, SPRN, PRXL2B, TRAPPC13, MRI1, ABCA13, VHL, MGAT4B, RFLNB, SLC25A15,
SCMH1, ATP6V0A1, NIBAN2, CD40LG, MYEOV, MTM1, CDKN1C, CDH23, SLC66A1, PHETA1, MOXD1, KCNG1, SCN11A, RNF213, BRSK1, LRRK2, MORN4, HMOX2, NBR1, MRPL30, OPTN, ADCY2, P3H1, IQCE, PRRC2B,
MEX3D, FAM43A, HDDC3, LRRC75A, IQSEC1, TDRKH, ZDHHC24, TWNK, NR2E1, TFAP2A, PCBD1, CACTIN, PGAM5, GOT2, CERK, GDF2, CALHM3, NUP160, AGBL5, TMEM200B, ARL6IP5, INAFM1, QSER1, KLF14, COXFA4L2,
ATF3, IL17RE, BRMS1L, VPS28, TMEM231, BDNF, CAND2, COQ8B, HOXD4, SPTBN1, SH3GL2, NT5M, RPS6KA1, TBCCD1, ZNF75A, KCNA7, CHST12, ENTPD6, GATD3, MEFV, SYNM, MEGF9, SACK1G, FA2H, CLPTM1,
ZNF500, SH3RF3, GGT5, GPRC5B, RUSF1, GPD1, ATXN7L3B, PRKG1, C1orf56
